DNA recombination
Pseudomonas aeruginosa PAO1, Gene Ontology annotations

Any process in which a new genotype is formed by reassortment of genes resulting in gene combinations different from those that were present in the parents. In eukaryotes genetic recombination can occur by chromosome assortment, intrachromosomal recombination, or nonreciprocal interchromosomal recombination. Interchromosomal recombination occurs by crossing over. In bacteria it may occur by genetic transformation, conjugation, transduction, or F-duction.

Identifier: GO:0006310
Parent terms: is a DNA metabolic process
Child terms with annotated genes: recombinational repair (13); DNA transposition (15); resolution of DNA recombination intermediates (2)
Aspect: biological process
Evidence codes: IBA biological aspect of ancestor; IEA electronic annotation

Genes annotated directly (3):
- PA1154 (hypothetical protein): involved in, IBA
- recC (exodeoxyribonuclease V subunit gamma): involved in, IBA
- PA1031 (DNA recombination protein RmuC): involved in, IBA

Genes annotated directly: involved in, IEA (17):
- himA (integration host factor subunit alpha)
- himD (integration host factor subunit beta)
- PA0257 (hypothetical protein)
- PA0978 (hypothetical protein)
- PA0987 (hypothetical protein)
- PA1938 (hypothetical protein)
- PA2138 (multifunctional non-homologous end joining protein LigD)
- PA3263 (recombination associated protein RdgC)
- recA (recombinase A)
- recG (ATP-dependent DNA helicase RecG)
- recN (DNA repair protein RecN)
- recO (DNA repair protein RecO)
- recR (recombination protein RecR)
- ruvA (Holliday junction ATP-dependent DNA helicase RuvA)
- ruvB (Holliday junction ATP-dependent DNA helicase RuvB)
- ruvC (crossover junction endodeoxyribonuclease RuvC)
- ssb (single-stranded DNA-binding protein)

Genes annotated directly: involved in, IEA; IBA (8):
PA0728, PA3867, priA, recD, recJ, recQ, sss, xerD

Further genes annotated to more specific terms (15):
PA3144, PA0787, uvrD, PA0445, PA1372, rep, recF, radA, PA0983, PA0979, PA1405, PA0986, recB, PA1368, PA1937
